# voltage-gated sodium channel activity

Organism: Homo sapiens
Source: Harmonizome dataset GO Molecular Function Annotations
Set type: molecular function
Association: gene-molecular function associations from curated gene annotations
Measurement: association by literature curation

Catalysis of the transmembrane transfer of a sodium ion by a voltage-gated channel. A voltage-gated channel is a channel whose open state is dependent on the voltage across the membrane in which it is embedded. (Gene Ontology, GO_0005248)

Genes (20):
HCN4 SCN8A SCN2A SCN10A SCN2B HCN1 HCN3 SCN4B HCN2 SCN1A ASIC2 PKD2 SCN1B SCN3A SCN7A SCN3B SCN4A SCN11A SCN9A SCN5A

Link: http://amigo.geneontology.org/amigo/term/GO:0005248
